GO term: lactoylglutathione lyase activity
Species: Bos taurus
Database: Gene Ontology annotations
Description: Catalysis of the reaction: (R)-S-lactoylglutathione = glutathione + methylglyoxal.
Identifier: GO:0004462
Parent terms: is a carbon-sulfur lyase activity
Aspect: molecular function
Evidence codes: IEA electronic annotation

Genes annotated directly (2):
- LOC101905254 (lactoylglutathione lyase-like): enables, IEA
- GLO1 (glyoxalase I): enables, IEA
